Organism: Escherichia coli K-12
Source: Gene Ontology annotations
Aspect: molecular function
Evidence codes: EXP inferred from experiment; IEA electronic annotation

Genes annotated directly (1):
- curA: enables, EXP PMID:21467222; IEA

GO term: curcumin reductase (NADP+) activity
Catalysis of the reaction: 2 NADP+ + tetrahydrocurcumin = curcumin + 2 H+ + 2 NADPH.
Identifier: GO:0052849
Synonyms: NADPH-dependent curcumin reductase activity
Parent terms: is a oxidoreductase activity, acting on the CH-CH group of donors, NAD or NADP as acceptor
